positive regulation of CD4-positive, alpha-beta T cell proliferation
Gallus gallus, Gene Ontology annotations

Any process that activates or increases the frequency, rate or extent of CD4-positive, alpha-beta T cell proliferation.

Identifier: GO:2000563
Parent terms: is a positive regulation of alpha-beta T cell proliferation; is a positive regulation of CD4-positive, alpha-beta T cell activation; is a regulation of CD4-positive, alpha-beta T cell proliferation
Regulates: positively regulates CD4-positive, alpha-beta T cell proliferation
Aspect: biological process
Evidence codes: IEA electronic annotation

Genes annotated directly (1):
- CD81 (CD81 molecule): involved in, IEA
